Organism: Xenopus tropicalis
Source: Alliance of Genome Resources disease annotations
Evidence codes: IEA electronic annotation

Associated genes (1):
- impg2 (interphotoreceptor matrix proteoglycan 2): implicated via orthology, IEA based on IMPG2 (Hsa), Impg2 (Mmu)

Disease: retinitis pigmentosa 56
A retinitis pigmentosa that has material basis in mutation in the IMPG2 gene on chromosome 3q12.3.
Identifier: DOID:0110371
Synonyms: RP56
Parent terms: is a autosomal recessive disease; is a retinitis pigmentosa
